Cell type: Schwann cell, Undefined
Species: Homo sapiens
Database: CellMarker 2.0
Cell Ontology: CL:0002573
Papers: Dietary palmitic acid promotes a prometastatic memory via Schwann cells. Nature 2021 (PMID 34759321)
Tissue: Undefined
Condition: normal

Marker genes (7):
- GAP43 (growth associated protein 43): company (PMID )
- Glial fibrillary acidic protein: company (PMID )
- MPZ (myelin protein zero): company (PMID )
- Myelin basic protein: company (PMID )
- myelin protein zero: company (PMID )
- NCAM1 (neural cell adhesion molecule 1): reported as NCAM; company (PMID )
- S100A1 (S100 calcium binding protein A1): reported as S100; company (PMID ); experiment (PMID 34759321)
